# wt vs mutant

Organism: Homo sapiens
Source: Enrichr library Enrichr Users Contributed Lists 2020
Set type: gene lists contributed by users
Resource: https://maayanlab.cloud/Enrichr

Genes (297):
MRPS30, ID1, PTMS, PKP2, RAP2A, RHD, HEY1, SKI, PLOD1, CDCA7L, UQCRFS1, ACAT1, LASP1, PSTPIP2, PKHD1L1, SHCBP1, MMP14, ITPR3, TRMT44, JMY, FZD7, TAPT1, INTS6L, CDR2, PLIN3,
MSN, FOXA1, ALDH1A1, DUSP1, RPS5, CD274, UBE2D3, HOXC8, NAPA, SELENOO, JUN, SNX2, PCGF3, IRF2BPL, BLVRB, ATP7B, ST3GAL2, POLR1B, ABCB10, OXA1L, LGR4, RBM20, CPT1A, HEBP1, GNAI3,
CPZ, ZFP36L2, PTPRCAP, SPN, SH3BGRL3, ANKRD37, RNASE6, AQP3, GCHFR, CPOX, MAN2B1, ABCB9, URI1, TICAM1, CHCHD2P9, GRN, GSK3A, KLHL24, SIPA1L1, KCTD7, PROS1, MYLK3, CRIP1, KCNK5, TUBB2B,
GCLM, FAM78A, UROD, CEBPG, CCRL2, MYH7B, RCAN3, PTGIR, NINL, CHCHD5, BTK, PHF10, FEM1B, FN3KRP, KEL, CELSR1, SLC2A1, RAB30, MYL12B, SLC25A37, COTL1, C1QTNF12, PKM, RPS29, FADS2,
PGM1, CDKN1B, CHCHD2, LPL, SNURF, EIF2AK1, CD81, NARF, FNDC5, ITGB7, LZTFL1, MTCL2, NEAT1, GADD45A, SERINC5, CALM1, HDC, LZTS1, SACM1L, SPTSSA, PHF13, NOP53, PPARD, USP41P, SACK1D,
PRTG, CDKN3, RBFA, CECR2, SLC25A23, SPTB, UQCRFS1P1, RIOX2, POU4F1, TUBB1, AACS, CEP250, HSP90AB1, RAP2B, CCNE1, KIFC1, RAB24, GALC, MST1, IDH2, MPC1, TMEM109, USP18, TTC7B, NIPA1,
SNRNP70, ZBTB16, GORASP1, SMS, NCEH1, UBAC1, ESPN, SMAD3, WDR6, MINPP1, HIGD1A, CCND2, CMAS, SCARB2, FADS1, MYO5A, ANXA2P2, TNRC18, CDK6, MAP3K3, RCN1, BOLA3, GNG10, HAGH, GCSH,
MSMO1, RAB37, CCNA2, BMP2K, FOXH1, STOM, WDR1, ATG13, DUSP7, ERGIC1, TXNDC12, PTDSS2, DQX1, MACF1, CBR1, SNHG3, KLF1, PPP1R15A, SRSF7, RHCE, TNFSF9, CCNB1, ACP5, MED29, PIK3R1,
HMBS, HEMGN, GLRX5, PIM1, GNB4, LRSAM1, TNKS, POP4, CCNB2, CTNNAL1, ALDOA, NSMCE3, PYGB, ARF6, ANXA2, EPN1, SLC25A20, PLEKHA2, DENND2C, AGPAT4, PRDX6, SELENBP1, CCND1, APLF, BTG3,
FHL3, CYSTM1, DAPK2, KDM5B, PGK1, LXN, SLC25A38, ZBTB1, GOT2, DPY19L4, SARAF, PPP1R18, RAP2C, POLR2M, PSMA5, CNR2, ANLN, CCDC97, RPL18, UBE2S, FAM162A, ST3GAL6, DPYSL2, HSP90AB3P, ADORA3,
TLN1, GRINA, CPNE3, ZC3H12C, RASL11A, RANBP10, NIN, PLP2, NECAP2, LYST, SETD6, LENG9, MYL12A, NXPE4, BIN2, FLI1, RIDA, ICAM1, PFKM, SRD5A1, SLC7A8, TPI1, NAPG, GDPD3, PXMP4,
RND2, EIF3H, LGALS3BP, CENPE, ETFDH, ACTN4, UGDH, MST1L, CHMP2A, PSMB9, CERCAM, RNF166, SMIM3, FDFT1, ODC1, ANKRD27, ITM2C, YWHAZ, KIF20A, NDUFB9, SELENOS, CRAT
